# chronic myelomonocytic leukemia

Organism: Homo sapiens
Source: Alliance of Genome Resources disease annotations
Evidence codes: IAGP association of genotype and phenotype; IDA direct assay; IEA electronic annotation

A chronic leukemia characterized by monocytosis, increased monocytes in the bone marrow, variable degrees of dysplasia, but an absence of immature granulocytes in the blood.

Associated genes (6):
- ASXL1 (ASXL transcriptional regulator 1): implicated, IAGP PMID:20880116
- CDKN2B (cyclin dependent kinase inhibitor 2B): implicated, IDA PMID:12750705
- CSF3R (colony stimulating factor 3 receptor): implicated, IAGP PMID:23774674
- EZH2 (enhancer of zeste 2 polycomb repressive complex 2 subunit): implicated, IAGP PMID:21339759
- KDM6A (lysine demethylase 6A): implicated via orthology, IEA based on Kdm6a (Mmu)
- TET2 (tet methylcytosine dioxygenase 2): implicated, IAGP PMID:20693430

Identifier: DOID:0080188
Synonyms: chronic myelomonocytic leukemias
Parent terms: is a chronic leukemia; is a myelodysplastic/myeloproliferative neoplasm; is a myeloid leukemia
